Gene set: acetylleucyl-leucyl-norleucinal
Species: Homo sapiens
Database: Harmonizome dataset CTD Gene-Chemical Interactions
Description: A tripeptide composed of N-acetylleucyl, leucyl and norleucinyl residues joined in sequence. (Chemical Entities of Biological Interest Ontology, CHEBI_2423)
Link: http://ctdbase.org/detail.go?type=chem&acc=C063261
Set type: chemical
Association: gene-chemical associations by manual literature curation
Measurement: association by literature curation

Genes (19):
AHR, APOB, CASP3, CCNB1, CCND1, CCND3, CDC20, EIF4E, IL1B, ITGAM, JUN, MAPK8, MAPK8IP1, NFKBIA, RAD51, SLC38A3, TTN, TYMP, TYMS
